Organism: Homo sapiens
Source: ChEA3 tissue library, innate immunity
Content: genes co-expressed with the factor in samples of this tissue

Co-expressed genes (300):
FCF1P2, ZNF564, AAAS, DCLRE1CP1, HLA-DQB2, RP11-927P21.12, GUSBP4, ZNF175, CCDC77, ZNF613, RP11-30L15.4, RP11-347C12.12, RP11-578F21.3, COX7BP2, XIRP2, ANKRD55, PDLIM1P1, LY6G6F, RP11-346C16.6, CCR9, RP11-208G20.3, RP5-1003J2.4, MRPS21P2, CSN1S2AP, OR2G3,
RP11-344N17.13, OR4A46P, FGFR3P5, RP11-57A24.2, RP11-621H8.1, LARP7P4, RP11-508N12.3, MRGPRE, RP11-552J9.14, RP11-44K6.5, AC093166.1, POLE3, MKRN6P, CTR9, MYO1H, CNN2P2, RPL7P31, RPL7P29, PRELID1P3, BOLA2P3, OCM, MTND1P35, CTC-412M14.5, RP11-15E1.6, RP11-57G10.1,
KRT18P5, SEPTIN7P6, ADAM1A, RPL6P7, ZNF541, RPS17P13, PMS2P6, RP11-59O2.1, RP1-179N16.3, PIGS, RPL7P52, RS1, SSR1, FTLP14, RP11-527L4.9, RP11-972K6.1, DUX4L34, CIP2A, PMPCAP1, AKR1B1P7, RP11-449H3.1, AC105402.3, RP11-457K10.2, RPL23AP11, FP325317.1,
CCDC190, RP11-494K3.2, RP11-381O7.3, RBL1, SPATA24, GMCL1, NSF, PRIMPOL, RP11-501C14.7, RP11-164H5.1, GPR174, ATP5PBP1, RPL23AP32, ASCL4, RP11-467L19.8, RPL12P16, GBA1LP, CLPB, PCDHB19P, NIFKP3, RP11-313M3.1, RP11-170M17.2, RP11-5N19.3, XRN2, KATNBL1P6,
RP11-403F21.4, TTLL12, SAP18P3, FAM221B, PRMT3, YIPF7, AC073464.7, ZSCAN32, DCLRE1A, SCAF11, URB2, TASP1, RPL35AP32, SRBD1, RPS2P28, SNX5, RP11-637O19.3, ATE1, INPP4B, SMPDL3B, CTD-2245F17.3, PPAT, CNOT8, LDHAP2, GTF3C2,
NIP7P3, RP11-21G15.1, HEATR1, TNPO3, NFATC3, S100B, RPS23P6, RP11-126F18.2, DSCR8, BTF3P5, TPM3P8, ST6GALNAC1, HSPA8, API5, COG2, RCC2P7, CASP8AP2, RMI1, NELFCD, EPRS1, RP11-392E22.5, LGALS9C, CEP85, UCK2, ZNF234,
ZBTB33, RP11-259P15.4, AC096949.1, XRCC5, GIT2, MKRN2, TPM3, AC024937.2, ZNF433, CCR6, TRUB1, NARS2, TMEM177, NUP205, SLC5A6, ORC5, ADAMTS13, ABCB10, TMEM131L, RNGTT, NAPEPLD, AC243687.1, ATP5F1B, ADAT1, MTMR12,
CTC-493P15.2, PIK3R6, GSTA9P, RP11-228M15.1, CASP6, MTPN, CNOT1, USP10, SMG1P5, MARS1, RRH, TTF2, POFUT3, AC138649.1, NSFP1, HMGN4, RP11-208G20.2, COQ5, OSBPL11, PIBF1, TPO, NMT1, AC254944.1, ZNF45, MCCC1,
VPS35, LETMD1, KICS2, IDE, DAP3, CCT3, INTS8, SNRNP48, CSE1L, RDM1, GMPS, TNRC18P3, NUP153, PDS5A, ZNF705A, TRAPPC11, TIMELESS, ANKRD13A, ANKRD18EP, NRDC, UBE3C, TSEN2, RPL21P1, SLC1A5, AHCTF1,
DDI2, BORA, TMED8, STAB2, CHD1L, RP11-236F9.2, CCT2, FANCB, SMIM18, DNAJC14, DKC1, MOSPD2, SFMBT2, C19orf33, LBR, LDAH, COPB2, CAMKMT, HORMAD1, TSNAX, LRRC8D, ZSCAN2, ALPP, ANKRD20A1, CYB5B,
ZNF137P, METTL17, RP11-407P15.1, GPR82, SLC38A4, EFL1, ERICH6, CDH1, CNBP, PRPF40A, TMEM245, SULT6B1, SACM1L, C5orf22, ACTG1P10, DHX40P1, UHMK1, EPB41, KLHL8, KNSTRN, CTD-2561J22.2, RANBP9, POLR3B, C5orf34, MSL3B,
MTREX, PSME3, GLT1D1, PARPBP, GEMIN5, ASF1A, CPT1A, RP5-1022E24.6, ZBTB9, AC005682.6, ZNF346, LGALS9B, OSGEP, SRPK1, GART, RP11-613M10.8, ACAP2, CYP4F29P, ORC3, RPS12P23, GSTCD, DCAF12, LTB, GCSHP5, DDX20

Transcription factor: TIGD2 (tigger transposable element derived 2)
